Organism: Homo sapiens
Source: Enrichr library Rummagene kinases
Set type: gene sets mined from supplementary tables of open-access papers
Resource: https://rummagene.com/

Genes (69):
NEU1, CBLC, ACOX1, PLA2G5, KIR2DP1, CACYBP, SDC1, RAD21, IQGAP1, KIR2DS3, KIR3DL3, DVL1P1, CD38, MAGED1, ACTN1, SEMA4F, KIR2DL4, GPAT2, RPS29, POLR1C, AGAP2, PRPF6, CLDN6, CACNG5, KIR3DL2,
ITGA10, DVL1, LAMC3, PIK3R2, XCL2, PIK3CA, TUBA1C, KIR3DS1, COX6B1, CTNNA3, KIR2DL5A, E2F4, KIR2DS4, ADCY3, GRB2, ACTN3, FASN, CASP9, CCR10, KIR3DL1, ITGA6, XCL1, GSN, KIR2DL1, KIR2DS5,
KIR2DL3, KIR2DL5B, RPS6KA2, MAPK9, KIR2DS2, CDC42, KIR2DS1, PRKACA, CYCS, IL13, IL5, TGFB1, GRID1, PDGFRA, KIR2DL2, KIR3DP1, ATP5PF, H2AZ2, PDE8A

Gene list: PMC10119310-41598 2023 33059 MOESM4 ESM.xlsx-KEGG-geneset-MAPK1 MAPK1
Study: PMC10119310
